# cleft lip

Organism: Xenopus tropicalis
Source: Alliance of Genome Resources disease annotations
Evidence codes: IEA electronic annotation

An orofacial cleft that is characterized by a congenital defect in the upper lip where the maxillary prominence fails to merge with the merged medial nasal prominences.

Associated genes (19):
- pomt1 (protein-O-mannosyltransferase 1): implicated via orthology, IEA based on POMT1 (Hsa)
- mthfd1 (methylenetetrahydrofolate dehydrogenase (NADP+ dependent) 1, methenyltetrahydrofolate cyclohydrolase, formyltetrahydrofolate synthetase): implicated via orthology, IEA based on MTHFD1 (Hsa)
- fgfr1 (fibroblast growth factor receptor 1): implicated via orthology, IEA based on FGFR1 (Hsa)
- tox3 (TOX high mobility group box family member 3): implicated via orthology, IEA based on TOX3 (Hsa)
- irf6.2 (interferon regulatory factor 6, gene 2): implicated via orthology, IEA based on IRF6 (Hsa), Irf6 (Mmu)
- nectin1 (nectin cell adhesion molecule 1): implicated via orthology, IEA based on NECTIN1 (Hsa)
- msx1 (msh homeobox 1): implicated via orthology, IEA based on MSX1 (Hsa)
- col21a1 (collagen, type XXI, alpha 1): implicated via orthology, IEA based on COL21A1 (Hsa)
- kif7 (kinesin family member 7): implicated via orthology, IEA based on KIF7 (Hsa)
- cdh3 (cadherin 3): implicated via orthology, IEA based on CDH1 (Hsa)
- bmp4 (bone morphogenetic protein 4): implicated via orthology, IEA based on BMP4 (Hsa)
- fgf1 (fibroblast growth factor 1): implicated via orthology, IEA based on FGF1 (Hsa)
- nog (noggin): implicated via orthology, IEA based on NOG (Hsa)
- irf6 (interferon regulatory factor 6): implicated via orthology, IEA based on IRF6 (Hsa), Irf6 (Mmu)
- slc19a1 (solute carrier family 19 (folate transporter), member 1): implicated via orthology, IEA based on SLC19A1 (Hsa)
- cdh1 (cadherin 1, type 1): implicated via orthology, IEA based on CDH1 (Hsa)
- gdf6 (growth differentiation factor 6): implicated via orthology, IEA based on GDF6 (Hsa)
- mthfr (methylenetetrahydrofolate reductase (NAD(P)H)): implicated via orthology, IEA based on MTHFR (Hsa)
- sdc2 (syndecan 2): implicated via orthology, IEA based on SDC2 (Hsa)

Further genes annotated to more specific terms (10):
- flnb (filamin B)
- chuk (component of inhibitor of nuclear factor kappa B kinase complex)
- b3glct (beta 3-glucosyltransferase)
- meis2 (Meis homeobox 2)
- arhgap29 (Rho GTPase activating protein 29)
- tp63 (tumor protein p63)
- grhl3 (grainyhead like transcription factor 3)
- yap1 (Yes associated protein 1)
- ctnnd1 (catenin delta 1)
- ripk4 (receptor interacting serine/threonine kinase 4)

Identifier: DOID:9296
Synonyms: cheiloschisis; Cleft Lips; Cleft lip with or without cleft palate; complete unilateral cleft lip; Harelip; hare lip
Parent terms: is a orofacial cleft; is a Mouth Abnormalities; is a lip disease
Child terms with annotated genes: popliteal pterygium syndrome (4); Van der Woude syndrome (3); Rapp-Hodgkin syndrome (1); EEC syndrome (2); Peters plus syndrome (1); orofacial cleft 11 (1); ankyloblepharon-ectodermal defects-cleft lip/palate syndrome (1); uveal coloboma-cleft lip and palate-intellectual disability (1); cleft palate, cardiac defects, and intellectual disability (1); Larsen syndrome (1); BILATERAL CLEFT LIP (3)
